Organism: Rattus norvegicus
Source: Gene Ontology annotations
Aspect: biological process
Evidence codes: ISO sequence orthology

Genes annotated directly (3):
- Mir92a1 (microRNA 92a-1): involved in, ISO
- Mir92a2 (microRNA 92a-2): involved in, ISO
- Socs5 (suppressor of cytokine signaling 5): involved in, ISO

GO term: vascular endothelial cell response to fluid shear stress
Any response to fluid shear stress in a vascular endothelial cell.
Identifier: GO:0097699
Synonyms: blood vessel endothelial cell response to fluid shear stress
Parent terms: is a cellular response to fluid shear stress
